# cellular response to electrical stimulus

Organism: Bos taurus
Source: Gene Ontology annotations
Aspect: biological process
Evidence codes: IEA electronic annotation

Any process that results in a change in state or activity of a cell (in terms of movement, secretion, enzyme production, gene expression, etc.) as a result of an electrical stimulus.

Genes annotated directly (2):
- PALM (paralemmin): involved in, IEA
- NEUROD2 (neuronal differentiation 2): involved in, IEA

Identifier: GO:0071257
Parent terms: is a response to electrical stimulus; is a cellular response to abiotic stimulus
